Set: Nomifensine
Species: Homo sapiens
Database: Enrichr library IDG Drug Targets 2022
Set type: protein targets of a drug or compound
Resource: https://drugcentral.org/

Genes (9):
- MAOA (monoamine oxidase A)
- HBA1 (hemoglobin subunit alpha 1)
- HTR1A (5-hydroxytryptamine receptor 1A)
- HBB (hemoglobin subunit beta)
- HRH1 (histamine receptor H1)
- SLC6A2 (solute carrier family 6 member 2)
- SLC6A4 (solute carrier family 6 member 4)
- MPO (myeloperoxidase)
- SLC6A3 (solute carrier family 6 member 3)
